GO term: negative regulation of translational elongation
Species: Arabidopsis thaliana
Database: Gene Ontology annotations
Description: Any process that stops, prevents, or reduces the frequency, rate or extent of translational elongation.
Identifier: GO:0045900
Synonyms: down regulation of translational elongation; down-regulation of translational elongation; downregulation of translational elongation
Parent terms: is a regulation of translational elongation; is a negative regulation of translation
Regulates: negatively regulates translational elongation
Child terms with annotated genes: negative regulation of cytoplasmic translational elongation (1); negative regulation of translational frameshifting (3)
Aspect: biological process
Evidence codes: IEA electronic annotation

Genes annotated directly (1):
- AT3G49100 (Signal recognition particle, SRP9/SRP14 subunit): involved in, IEA

Further genes annotated to more specific terms (4):
- ATARCA (Transducin/WD40 repeat-like superfamily protein)
- RACK1B_AT (receptor for activated C kinase 1B)
- RACK1C_AT (receptor for activated C kinase 1C)
- SGS3 (XS domain-containing protein / XS zinc finger domain-containing protein-like protein)
